# Monoamine oxidase A deficiency

Organism: Homo sapiens
Source: Enrichr library Rare Diseases GeneRIF Gene Lists
Set type: genes associated with a disease
Resource: https://www.ncbi.nlm.nih.gov/gene/about-generif

Genes (16):
KDM1A, SLC18A2, PRL, MAOA, HTT, MAOB, TPI1, H3-4, RNLS, DISC1, EFHC2, ALB, CDCA7L, QDPR, IMMT, DDC
